# B.alp

Organism: Caenorhabditis elegans
Source: WormBase anatomy annotations

post-embryonic cell of pedigree B.alp

Genes expressed here (1):
- lin-29 (C2H2-type domain-containing protein;Zinc finger transcription factor lin-29): WBPaper00003403

Identifier: WBbt:0007054
Parent terms: is a post-embryonic cell
